GO term: L-histidine biosynthetic process
Species: Aspergillus nidulans FGSC A4
Database: Gene Ontology annotations
Description: The chemical reactions and pathways resulting in the formation of L-histidine, 2-amino-3-(1H-imidazol-4-yl)propanoic acid.
Identifier: GO:0000105
Synonyms: histidine anabolism; histidine biosynthesis; histidine formation; histidine synthesis
Parent terms: is a amino acid biosynthetic process; is a aromatic amino acid biosynthetic process; is a imidazole-containing compound metabolic process; is a proteinogenic amino acid biosynthetic process
Aspect: biological process
Evidence codes: IBA biological aspect of ancestor; IEA electronic annotation; IGI genetic interaction; IMP mutant phenotype

Genes annotated directly (4):
- his3 (imidazoleglycerol-phosphate dehydratase HIS3): involved in, IBA; IEA | acts upstream of or within, IGI with SGD:S000005728 PMID:11270573; IMP PMID:11270573; IMP PMID:14732264
- hisHF: involved in, IEA
- ANIA_00717 (histidinol-phosphate transaminase): involved in, IEA
- ANIA_02293 (1-(5-phosphoribosyl)-5- ((5-phosphoribosylamino)methylideneamino)imidazole-4-carboxamide isomerase HIS6): involved in, IEA

Genes annotated directly: involved in, IBA; IEA (4):
ANIA_00797, ANIA_02723, ANIA_03748, ANIA_07044
